# BRSK1 human kinase ARCHS4 coexpression

Organism: Homo sapiens
Source: Enrichr library ARCHS4 Kinases Coexp
Set type: genes whose expression correlates most with the named gene across public RNA-seq samples
Resource: http://amp.pharm.mssm.edu/archs4

Genes (299):
PNMA3, ATP1A2, PHF24, AGAP2, CHD5, NYAP1, IQSEC2, LMTK3, SNAP25, SULT4A1, NGEF, SHC3, PCDHGC5, ATN1, CTIF, NXPH3, NRGN, SPARCL1, DYNLL2, FAM131B, OPCML, RAB3A, RIMS3, CTNND2, TSPAN7,
SLC6A17, AC255361.1, PPFIA3, KCNT1, GABBR1, SLC8A2, PRKAR1B, ATP1A3, CRTC1, KCNJ4, SLC22A17, CASKIN1, HCN2, CDH22, VXN, ZNF365, LRTM2, CHN1, PPP2R2C, ENO2, MAP3K10, DLGAP1, ELAVL3, FAM168A, IDS,
ADAM11, ASPHD1, ASPNAT, GNAO1, IQSEC3, RBFOX1, SNCB, SOHLH1, KCNS1, GPRC5B, SLC6A7, HRH3, SYN1, PRRT1, MAG, PIP4K2B, CACNG7, GIT1, FAM163B, STXBP1, ACAP3, KCNH3, SHANK1, KBTBD11, NAPB,
GAS7, CADM4, NPTX1, PLEKHB1, APP, CERS1, PITPNM3, NDRG2, DNM1, DDN, KIAA0513, ARHGEF4, DIRAS2, KCNJ9, CARNS1, GRIN1, PRRT2, DUSP8, HSPA12A, RAB6B, NDRG4, MPPED1, CA11, CLIP2, MBP,
PAQR6, YWHAH, TOM1L2, JPH4, SPTBN2, PSD3, ANKRD24, PNMA8B, PPFIA4, TMEM151B, ATP9A, MTURN, SEPTIN8, ADCY1, CCK, NSMF, MAPK8IP3, MGAT5B, PI4KA, PDXP, SLC12A5, WBP2, CHST1, GABRD, GABRA1,
SLC25A22, PRKCG, GALNT17, SYT11, CLSTN3, TMEM178A, PIP5K1C, DNAJB2, SLC25A23, SNAP91, SEPTIN3, TTBK1, CALM3, VSNL1, MAPK8IP1, NSG2, PDZD4, PHYHIP, PALM, AIFM3, B4GALNT4, GRM4, SV2A, KLC2, RAB11FIP4,
YWHAG, CALY, TUBB4A, ADGRB2, GDI1, TMEM59L, SH3GL2, PACSIN1, SEPTIN5, ADORA1, PCSK1N, SPRYD3, HPCAL4, NRXN2, OLFM1, MT3, APBB1, AK5, PTGDS, KIF1A, SYT7, SPTBN4, ABR, STX1A, ADGRL1,
GOLGA7B, KCNC3, PIANP, SCN2B, RPH3A, PPP2R5B, RUNDC3A, DIRAS1, CABP1, FAM219A, CADM3, TEF, REEP2, SNPH, MAPRE3, KIF5A, CORO2B, CAMK2A, ATP2B3, JPH3, RAP1GAP, DCTN1, ABHD8, KNDC1, SEPTIN4,
VAMP2, PKD1, B3GAT1, ABCA2, SYT1, ATP6V0E2, CPLX2, LRRC4B, PPP3R1, BSN, THRA, ARHGEF25, ARNT2, CLSTN1, SRCIN1, MAPK8IP2, EPB41L1, RIMS4, GRIN2C, FBXO2, GABRA6, NCDN, MTSS2, CACNG3, RNF208,
KCNA2, CAMK2B, IGSF8, SYNGR3, CALM1, KIFC2, KCNC1, SYN2, CHRM1, SEZ6L2, FBXO41, SMIM10L2A, CNTNAP1, GPR162, CTXN1, CAMK2N1, SCN1B, SPTAN1, ARHGDIG, SLC17A7, NCS1, RASGRF1, SYNGR1, TPPP, TMOD2,
MAPT, ATP1B2, CEND1, UNC5A, SCAMP5, RP5-1187M17.10, LMTK1, DLGAP3, SYP, MAP1A, CNP, KCNA1, KIF3C, HAPLN4, KCNQ2, DNAJC6, CPLX1, NPTXR, CDK5R2, TMEM151A, RBFOX3, APBA2, DAB2IP, B4GAT1, CAMKK2,
TMEM130, CELF3, LGI3, PRKCZ, DOCK3, LYNX1, HPCA, RUSC2, SV2B, APLP1, ATP2B2, BRSK2, MDGA1, RAPGEF4, APBA1, AGAP3, MCF2L, FAIM2, STMN3, UNC13A, PSD, STX1B, CLIP3, ENHO
